Set: Heart murmur
Species: Homo sapiens
Database: Enrichr library DisGeNET
Set type: genes associated with a disease
Resource: https://www.disgenet.org

Genes (17):
GATA5, SMAD6, ABCG8, GNPTAB, RBBP8, LDLRAP1, TTN-AS1, NKX2-5, PRKAR1A, TTN, FBN1, SALL4, ABCG5, APOB, NOTCH1, PCSK9, LDLR
